Plaque, Atherosclerotic
Homo sapiens, Rat Genome Database disease ontology annotations

Lesions formed within the walls of ARTERIES.

Identifier: DOID:9000146
Synonyms: Arterial Fatty Streak; Arterial Fatty Streaks; Atheroma; Atheromas; Atheromatous Plaques; Atherosclerotic Plaques
Parent terms: is a Anatomical Pathological Conditions
Evidence codes: EXP inferred from experiment; IAGP association of genotype and phenotype; IDA direct assay; IEP expression pattern; ISO sequence orthology

Genes annotated directly (31):
- APOE (apolipoprotein E): EXP from CTD PMID:17438151
- ARG1 (arginase 1): ameliorates, ISO PMID:28062499
- BSG (basigin (Ok blood group)): EXP from CTD PMID:18647594
- CARMN (cardiac mesoderm enhancer-associated non-coding RNA): ameliorates, ISO PMID:34289702
- CCL2 (C-C motif chemokine ligand 2): ameliorates, ISO PMID:28062499
- CD36 (CD36 molecule (CD36 blood group)): ameliorates, ISO PMID:28062499
- CFLAR (CASP8 and FADD like apoptosis regulator): IEP PMID:10623660
- DLL4 (delta like canonical Notch ligand 4): ISO PMID:22699504
- EPHX2 (epoxide hydrolase 2): susceptibility, IAGP PMID:16545818
- FABP4 (fatty acid binding protein 4): ameliorates, ISO PMID:28062499
- FERMT3 (FERM domain containing kindlin 3): severity, IEP PMID:26188538
- FGFR2 (fibroblast growth factor receptor 2): exacerbates, IEP PMID:24075588
- IGF1 (insulin like growth factor 1): treatment, IDA PMID:17916769
- IL10 (interleukin 10): ameliorates, ISO PMID:28062499
- IL2 (interleukin 2): ameliorates, ISO PMID:28062499
- IL6 (interleukin 6): ameliorates, ISO PMID:28062499
- ITGB2 (integrin subunit beta 2): IEP PMID:26188538
- ITGB3 (integrin subunit beta 3): severity, IAGP PMID:21353223
- KCNN4 (potassium calcium-activated channel subfamily N member 4): ameliorates, ISO PMID:28062499; ISO PMID:35149165
- MIR145 (microRNA 145): disease progression, ISO PMID:30456333
- MIR222 (microRNA 222): EXP from CTD PMID:34862716
- NR1H4 (nuclear receptor subfamily 1 group H member 4): EXP from CTD PMID:30996006
- NR1I2 (nuclear receptor subfamily 1 group I member 2): EXP from CTD PMID:29425287
- PARP1 (poly(ADP-ribose) polymerase 1): EXP from CTD PMID:18093987
- PF4 (platelet factor 4): severity, IEP PMID:14652645
- PHACTR1 (phosphatase and actin regulator 1): IEP PMID:31980275
- PPARGC1A (PPARG coactivator 1 alpha): ameliorates, ISO PMID:28062499
- SP1 (Sp1 transcription factor): IEP PMID:18258854
- TLR2 (toll like receptor 2): IEP PMID:23457721
- TLR4 (toll like receptor 4): IEP PMID:23457721
- TNF (tumor necrosis factor): ameliorates, ISO PMID:28062499
